# Atrial situs ambiguous

Organism: Homo sapiens
Source: Human Phenotype Ontology gene annotations

Common atrium without defining morphologic features.

Genes with this phenotype in their diseases (54):
- ODAD2 (outer dynein arm docking complex subunit 2): Primary ciliary dyskinesia (ORPHA:244, very rare)
- ODAD3 (outer dynein arm docking complex subunit 3): Primary ciliary dyskinesia (ORPHA:244, very rare)
- NEK10 (NIMA related kinase 10): Primary ciliary dyskinesia (ORPHA:244, very rare)
- DNAH5 (dynein axonemal heavy chain 5): Primary ciliary dyskinesia (ORPHA:244, very rare)
- DNAJB13 (DnaJ heat shock protein family (Hsp40) member B13): Primary ciliary dyskinesia (ORPHA:244, very rare)
- CFAP74 (cilia and flagella associated protein 74): Primary ciliary dyskinesia (ORPHA:244, very rare)
- RSPH4A (radial spoke head component 4A): Primary ciliary dyskinesia (ORPHA:244, very rare)
- LRRC56 (leucine rich repeat containing 56): Primary ciliary dyskinesia (ORPHA:244, very rare)
- RSPH9 (radial spoke head component 9): Primary ciliary dyskinesia (ORPHA:244, very rare)
- CFAP298 (cilia and flagella associated protein 298): Primary ciliary dyskinesia (ORPHA:244, very rare)
- DNAH1 (dynein axonemal heavy chain 1): Primary ciliary dyskinesia (ORPHA:244, very rare)
- TTC12 (tetratricopeptide repeat domain 12): Primary ciliary dyskinesia (ORPHA:244, very rare)
- CCDC39 (coiled-coil domain 39 molecular ruler complex subunit): Primary ciliary dyskinesia (ORPHA:244, very rare)
- DNAH11 (dynein axonemal heavy chain 11): Primary ciliary dyskinesia (ORPHA:244, very rare)
- RSPH1 (radial spoke head component 1): Primary ciliary dyskinesia (ORPHA:244, very rare)
- DNAAF1 (dynein axonemal assembly factor 1): Primary ciliary dyskinesia (ORPHA:244, very rare)
- ODAD1 (outer dynein arm docking complex subunit 1): Primary ciliary dyskinesia (ORPHA:244, very rare)
- GAS2L2 (growth arrest specific 2 like 2): Primary ciliary dyskinesia (ORPHA:244, very rare)
- DNAAF3 (dynein axonemal assembly factor 3): Primary ciliary dyskinesia (ORPHA:244, very rare)
- DNAH9 (dynein axonemal heavy chain 9): Primary ciliary dyskinesia (ORPHA:244, very rare)
- STK36 (serine/threonine kinase 36): Primary ciliary dyskinesia (ORPHA:244, very rare)
- CFAP300 (cilia and flagella associated protein 300): Primary ciliary dyskinesia (ORPHA:244, very rare)
- SPEF2 (sperm flagellar and cilia associated 2): Primary ciliary dyskinesia (ORPHA:244, very rare)
- DNAAF2 (dynein axonemal assembly factor 2): Primary ciliary dyskinesia (ORPHA:244, very rare)
- DAW1 (dynein assembly factor with WD repeats 1): Primary ciliary dyskinesia (ORPHA:244, very rare)
- ZMYND10 (zinc finger MYND-type containing 10): Primary ciliary dyskinesia (ORPHA:244, very rare)
- SPAG1 (sperm associated antigen 1): Primary ciliary dyskinesia (ORPHA:244, very rare)
- DNAAF19 (dynein axonemal assembly factor 19): Primary ciliary dyskinesia (ORPHA:244, very rare)
- DNAAF5 (dynein axonemal assembly factor 5): Primary ciliary dyskinesia (ORPHA:244, very rare)
- FOXJ1 (forkhead box J1): Primary ciliary dyskinesia (ORPHA:244, very rare)
- BRWD1 (bromodomain and WD repeat domain containing 1): Primary ciliary dyskinesia (ORPHA:244, very rare)
- CCDC40 (coiled-coil domain 40 molecular ruler complex subunit): Primary ciliary dyskinesia (ORPHA:244, very rare)
- CCNO (cyclin O): Primary ciliary dyskinesia (ORPHA:244, very rare)
- NME5 (NME/NM23 family member 5): Primary ciliary dyskinesia (ORPHA:244, very rare)
- DNAAF11 (dynein axonemal assembly factor 11): Primary ciliary dyskinesia (ORPHA:244, very rare)
- CLXN (calaxin): Primary ciliary dyskinesia (ORPHA:244, very rare)
- DNAAF4 (dynein axonemal assembly factor 4): Primary ciliary dyskinesia (ORPHA:244, very rare)
- NME8 (NME/NM23 family member 8): Primary ciliary dyskinesia (ORPHA:244, very rare)
- RSPH3 (radial spoke head 3): Primary ciliary dyskinesia (ORPHA:244, very rare)
- DNAI2 (dynein axonemal intermediate chain 2): Primary ciliary dyskinesia (ORPHA:244, very rare)
- DNAAF6 (dynein axonemal assembly factor 6): Primary ciliary dyskinesia (ORPHA:244, very rare)
- DNAL1 (dynein axonemal light chain 1): Primary ciliary dyskinesia (ORPHA:244, very rare)
- MCIDAS (multiciliate differentiation and DNA synthesis associated cell cycle protein): Primary ciliary dyskinesia (ORPHA:244, very rare)
- DRC2 (dynein regulatory complex subunit 2): Primary ciliary dyskinesia (ORPHA:244, very rare)
- DRC1 (dynein regulatory complex subunit 1): Primary ciliary dyskinesia (ORPHA:244, very rare)
- DRC4 (dynein regulatory complex subunit 4): Primary ciliary dyskinesia (ORPHA:244, very rare)
- RPGR (retinitis pigmentosa GTPase regulator): Primary ciliary dyskinesia (ORPHA:244, very rare)
- OFD1 (OFD1 centriole and centriolar satellite protein): Primary ciliary dyskinesia (ORPHA:244, very rare)
- DNAI1 (dynein axonemal intermediate chain 1): Primary ciliary dyskinesia (ORPHA:244, very rare)
- PKD1L1 (polycystin 1 like 1, transient receptor potential channel interacting): heterotaxy, visceral, 8, autosomal (OMIM:617205, 1/3)
- DNAH7 (dynein axonemal heavy chain 7): Primary ciliary dyskinesia (ORPHA:244, very rare)
- CFAP221 (cilia and flagella associated protein 221): Primary ciliary dyskinesia (ORPHA:244, very rare)
- ODAD4 (outer dynein arm docking complex subunit 4): Primary ciliary dyskinesia (ORPHA:244, very rare)
- HYDIN (HYDIN axonemal central pair apparatus protein): Primary ciliary dyskinesia (ORPHA:244, very rare)

Identifier: HP:0011539
Synonyms: Atrial heterotaxy; Atrial situs ambiguus
Parent terms: is a Abnormal atrial arrangement
